XBP1
Homo sapiens, Harmonizome dataset JASPAR Predicted Human Transcription Factor Targets 2025

X-box binding protein 1. This gene encodes a transcription factor that regulates MHC class II genes by binding to a promoter element referred to as an X box. This gene product is a bZIP protein, which was also identified as a cellular transcription factor that binds to an enhancer in the promoter of the T cell leukemia virus type 1 promoter. It may increase expression of viral proteins by acting as the DNA binding partner of a viral transactivator. It has been found that upon accumulation of unfolded proteins in the endoplasmic reticulum (ER), the mRNA of this gene is processed to an active form by an unconventional splicing mechanism that is mediated by the endonuclease inositol-requiring enzyme 1 (IRE1). The resulting loss of 26 nt from the spliced mRNA causes a frame-shift and an isoform XBP1(S), which is the functionally active transcription factor. The isoform encoded by the unspliced mRNA, XBP1(U), is constitutively expressed, and thought to function as a negative feedback regulator of XBP1(S), which shuts off transcription of target genes during the recovery phase of ER stress. A pseudogene of XBP1 has been identified and localized to chromosome 5. [provided by RefSeq, Jul 2008] (NCBI Entrez Gene Database, 7494)

Link: https://ncbi.nlm.nih.gov/gene/7494
Set type: transcription factor
Association: target gene-transcription factor associations predicted using known transcription factor binding site motifs
Measurement: association by computational motif search

Genes (1984):
CD5, H3C7, ADAMTS17, MIA3, MYO1E, PRR20E, ASMTL, H4C15, CCNI, MBLAC2, DPEP2, CDIP1, SLC39A13-AS1, RNASEK, SIRT1, STK4, CCDC34, RNF123, RORA, KDELR2, OXNAD1, JMJD6, MMAB, CHMP4B, SOAT1,
MX1, ERN1, MYDGF, CYP51A1, H2AC11, NAPSA, FZR1, TNFSF4, ITSN2, GPR3, IRF2BP1, MRPL41, WIPI1, COA7, ATXN7L2, ZNF146, SCO2, LAMTOR5, GALNS, FEM1C, PLCXD1, IFT25, NCAPH2, RNF7, SDHB,
TNIP2, FGFRL1, KYAT1, CRKL, FAM174C, ATP9B, PCNX4, DUSP12, SRSF1, DSN1, ARFGEF2, DNAJC27, CD164, TM2D3, PUS7L, GOLGA8B, RNF138, FLII, RNASEH1, DDX56, COL1A2, SYNE4, SULT4A1, PRPS1L1, PPAN-P2RY11,
ADAMTS13, LYAR, ZBTB49, ZC3H18, BPNT1, LMBR1, KMT5B, BRAF, LRIF1, USP9X, GDNF, MZB1, ETF1, ZNF367, VPS37B, PSMG1, H2AZ1, MOGS, APLNR, RNASE3, CCDC169-SOHLH2, DNPH1, HAO2, DONSON, MAP6D1,
WFIKKN1, YIPF2, TIMM29, DNAJC1, FAF1, MRPL13, CYFIP2, RCAN1, MAPK3, USPL1, METTL26, IRF6, SLC20A1, H2BC4, WDR81, LRIG1, UXT, ZNF679, PRPF38B, DCP1A, PRDX5, USP34, KAT8, MARCHF3, NUAK2,
CCDC175, MAN2A1, ASXL2, ONECUT2, MTM1, TMEM50A, RSRP1, CYTH4, ZBTB11, DOK7, ZNF880, TEX10, HEATR1, NCOA3, H2AC19, TIGD5, RNF103-CHMP3, ZFP82, BCL11B, SLTM, CD8A, PABPC1L2A, NID2, MRPS6, NXN,
APBA1, GCC2, ANKRD60, PUM1, ATP1B3, SH3GL2, NUBP2, PCBP3, TBC1D3I, ZBTB20, RHBDD3, EWSR1, PXMP2, RNASET2, WNT3A, ESCO1, NGB, TCFL5, FAM81A, CELF6, MTCH1, VASH2, LYPD2, SOX3, LRRC42,
RNASEH2A, MYO1D, CSRP1, AHI1, KRTAP5-2, TBL3, TMEM87B, MAP1LC3B, CHRNB1, TVP23C-CDRT4, PMP22, FN3K, CRYBB1, ZNF701, TEX54, LIN52, PPP2R3B, SHCBP1, FAM114A2, MFAP3, SLC25A13, ESYT2, ZNF12, TRMT2A, GTF2F1,
MYBPC3, PIAS3, PUS10, MAT2A, KCTD7, SIRT2, CUTA, ANKRD30BL, SGK3, KRTAP10-10, LRRC14, RECQL4, SIK3, RGS6, HAPSTR1, TMEM8B, TRIM37, PRKAG1, IFNAR2, LCAT, URB1, AKAP8, TBX10, DPH3, WNT1,
HIGD1C, PYGL, GPX3, MAGOHB, CCNJL, VPS16, IRAK4, ACADM, UBA6, PPP2R3C, PFN3, OSBPL1A, SMIM10L2B, SLC67A1, ATP4B, TGFBRAP1, FMR1NB, GEMIN5, MVK, PI4KA, TCEAL8, EIF3E, EMC2, ROPN1, TBC1D17,
MOGAT2, TCEAL5, HEPACAM, GABRA1, ANKS6, POLGARF, SLC25A51, GFAP, FXYD1, CD70, RREB1, IL9R, TMEM187, EEF2, VPS18, ZNF318, BTBD9, MYD88, TRA2A, RETN, JOSD1, FAM107B, NAT9, C8G, FBXW5,
LGALS9C, FAM170B, WNT9A, LCN1, CWC25, VPS50, HACL2, LTN1, ZNF140, SMG1, BAX, PHLDB3, HOOK1, POTEF, ACKR1, HMGXB4, ELF4, RBM15B, ZNF592, VWA1, IFT38, BTBD19, ZNF846, SGO2, GGTLC3,
ANKRD42-DT, WIPF3, NUP188, DOLK, PDLIM3, TMEM232, COLEC11, IP6K1, CDKN2A, GTPBP3, ANO8, SMIM38, PRPH2, GRM8, CIPC, TFR2, SLC16A3, BPY2C, CLEC2L, SH2B3, EME1, DHRS13, POT1, BARX1, GLMN,
LY6E, RNF168, MAP3K10, PROS1, ARL13B, PHETA1, ZNF550, TRIM4, BTBD18, EGFL7, PRKCSH, UBXN6, BTC, KIAA1143, KIF15, LENG8, SLC47A2, MPP3, SECTM1, AQP6, HIGD2A, NOP16, LIMK1, PRSS8, PLIN2,
BEX2, TMEM67, PPT1, SEC16A, SAP130, FAAP24, NADK, MCM7, PABPC1L2B, PRR23E, POLR1D, SDK1, PSMA7, OGFR, LARP7, ARHGDIA, CDON, LRP6, DCPH1, TMEM238L, NRAS, PACS2, RRP1B, SRRM5, MLKL,
NAXD, MIMS2, GPHRA, HSPE1, DUSP13B, TAF10, TPST1, CMC2, MED18, RPS3, PIP5K1A, PLSCR3, LATS1, ADSS2, TP53I13, CCM2, EIF2A, MYL4, KCNH3, RASAL1, KLRG2, SLC19A1, NHLRC1, TMEM219, WDFY3,
SLC5A3, DCAF12L1, OR2G3, SYN1, RAB43, ST3GAL6, SPAG4, ZNF552, PITRM1, PCDHGC5, NDUFAB1, CDC25C, SLC16A10, RAB40C, OR7D2, MTHFD1L, TSPYL6, ACSM1, PCID2, GK5, TEDC2, CENPE, CAMK4, FASTKD4, RGCC,
VCPKMT, PIP4K2C, ZIM3, CCDC25, HECA, POC1B-GALNT4, HABP2, HSD17B4, ADRA1B, DUSP11, TMDD1, ARHGAP20, CCL16, SKP1, GIPC3, MAP3K2, ACOD1, ST8SIA3, OSBPL8, RNPS1, PFDN6, SNRPC, RITA1, NANOS2, TIFA,
GPCPD1, OR52M1, LRRC37B, CCDC69, KLHL28, IZUMO4, MOB3A, DOHH, ST20-MTHFS, SH3GL1, SLC7A7, MRPL52, RHEB, TREML2, MYLK4, DYNLL2, SCYGR6, MRPS2, TIGD2, FAM13A, NOL7, ALDH18A1, PRXL2C, MLEC, IL15RA,
FAM220A, SMIM10L3, ADGRG5, BECN2, CLINT1, PAFAH1B2, CTC1, TUG1, MORC2, H1-8, FAM131C, USP17L7, KLF2, NACAD, MTMR12, NOTCH2NLB, CERS1, SAP30L, ARHGEF15, FMNL1, VKORC1L1, ZAR1L, NAGPA, PEAR1, EBAG9,
FAM43B, PSMC4, NPIPA8, PLD6, DDX24, IFI27L1, CELF3, LMF2, PINX1, AKR1B10, KIF18A, METTL15, UQCR11, SLC52A3, RGPD4, HMX2, GLRX3, ADAMTSL1, TUBB, BLOC1S1, SS18L2, OARD1, SRPX, RNF112, FAM9A,
PRNP, ARL17B, STIMATE, AHCYL1, DTD2, KANSL3, FER1L5, STYX, PLCB3, POM121, NANOS1, C1QTNF1, RNF216, ERAP1, SEMA3B, QTRT1, DAZ3, DAZ1, PLXNB3, TRMT61A, RAD21L1, BOLA2B, MALL, BHMT2, LAS1L,
HOOK3, GABPB2, PANX3, ABCF1, CHCHD3, CD8B, TJP1, KLF16, LAPTM5, FMR1, MEI1, DGKQ, IDUA, RBM14-RBM4, DHX40, HOMER1, PRSS48, TRIM55, BRSK2, KCNK1, POMZP3, TM9SF3, MACROH2A1, STX5, MCHR2,
PROC, RNF166, CTU2, TKTL2, HUS1, CDV3, RO60, PPP1R3B, UBE2H, ANXA5, TCERG1L, SCAMP2, SERPINI1, PDCD10, ACAD9, LRRN2, LYSMD3, SYT13, PCNT, ANKRD36, HOXA11, GPR152, CTSO, SLC44A4, MAP3K14,
SPAG9, LONP1, RRBP1, ANKUB1, PRELID1, RAB24, A1BG, FAM120A, SSX4B, TFPT, PRSS2, INS-IGF2, INS, LCMT2, MAPDA, WSB1, BSDC1, RPN1, ENTPD4, ANKRD9, ASCC3, FGFR4, CTR9, PABIR1, SPEM2,
TRMT10A, MTTP, RNF39, GATA5, CTU1, CDC27, RPL37, OCM, FBXO45, HAUS2, LRRC57, VPS41, TMEM86B, AGTPBP1, CSNK1G2, DLX2, SGMS2, DUSP22, DCTN3, CORO1C, GOLGA6L2, PNMA6A, USP48, FTMT, SPG21,
PMS1, ORMDL1, APOL4, KANTR, SUMO2, MS4A18, ZNF598, NPW, SSTR3, REL, KCNJ8, MED15, E2F3, CLCN3, NEK1, METTL23, CPSF7, SDHAF2, LOC124905743, ITGA11, SLC35E1, P3H1, UGGT2, GAA, SNX22,
ZNF816-ZNF321P, ZNF816, FAM13B, ARL6IP1, DAND5, YTHDC1, SLC8B1, NFKBIB, MOCS1, DAGLB, UBQLN2, ING3, GOLGA6L10, CALU, STX12, ARHGAP8, KCNAB3, HIRIP3, ADAM9, TM2D2, IFT27, SRD5A3, FABP3, PNPLA4, HDAC5,
SRGAP2, DZIP1, KRT85, FBXO34, KANK3, TXNDC11, KAT5, RRAGB, NOCT, SLC36A4, MZF1, ZGPAT, IKZF2, FUT3, CTBP1, PNKP, TOR1AIP2, TSPY10, KLHL9, CREBRF, ATP6V1H, EXT1, WDR12, NBEAL1, TMEM116,
KIF25, DGCR6L, LRIG3, TPT1, ARMCX2, SMAP1, MAB21L1, ADIPOR1, ZDHHC9, NDUFA1, RNF113A, CRHBP, ARHGEF19, RALA, GK, PGBD5, CEP63, KNSTRN, RFX5, RNASE12, LZTS1, CLCN7, PEX39, SCAI, PDZD11,
IGFBP3, SRP19, PDE7A, DERL3, PKN1, TRIM5, OR56A3, PRAMEF26, REXO1, CARMIL2, UBALD1, SAXO4, MYL6, EMILIN1, DUSP8, PTGES2, HEYL, NOL8, CENPP, CATSPER2, ASPA, PLCD3, ZPBP2, HAGH, NPY4R2,
CCDC187, PIK3R4, COL4A4, COL4A3, DROSHA, PPIH, REM1, H3C13, POM121C, TIAL1, RPH3A, PNPT1, UBE2D3, GUK1, NPC1, DVL2, HNRNPA0, LSM5, AVL9, GINS1, ABHD12, SIN3B, XAGE5, POLR3H, SLC35B2,
SLC1A6, NUP210L, ALYREF, GOLGA2, EDF1, GMNN, SHMT1, PLEK, BHLHE40, IL17F, TLCD5, HS3ST3B1, PINLYP, KLK11, DMTN, POLR3D, PHLDA2, TMEM254, PRAG1, EEF2K, SLC2A13, PTPRH, STK31, DFFB, PLOD3,
PPM1F, TMEM210, NR4A2, SNN, FRMPD4, ZNF710, FAT1, RFPL3, S100A10, SIDT2, MAX, WDR6, AFF1, CFAP61, PTPRU, EGLN3, SPTSSA, APAF1, IKBIP, RSPH3, EXTL2, SLC30A7, FBXL18, S100A5, COMTD1,
MSRA, STAM, UBR7, GON7, NMT2, NPIPA2, SHOX2, MAP2K2, KCNH6, ANKRD26, SLC38A6, TRMT5, FAM90A23, TMEM134, CD47, PLIN3, RIC1, ELOVL1, PPM1K, PPP2R2B, TGM1, CD63, CRY1, MSANTD3-TMEFF1, ZNF791,
NIN, PJA2, IGFL1, CHST15, CHMP6, SPINK9, FMO3, SLC22A23, SRP14, KHDC1, SHKBP1, MAPK1IP1L, LRRC73, CNFN, RNF14, RNF149, CCDC182, HARBI1, ATG13, UMOD, IRF3, A2M, SHOC1, USP14, PPP1R3C,
GREB1, PTPRS, NFRKB, ANKRD36C, ZNF229, DDX3Y, IGSF8, MAGEA9, VPREB3, RHEBL1, FRRS1L, DEPDC1B, SMPD3, CSRNP2, PTPN2, MAP3K12, SCYGR1, SURF6, LTO1, PLEKHG2, CASK, POLR3A, TM4SF19, HS2ST1, SELENOF,
AZIN2, FADS6, FAM90A1, LTBP1, NT5C3A, PAK1IP1, HOMER2, RAMAC, INPP5A, IER2, STX10, TNS1, DCP1B, RPSA2, ALG2, SEC61B, ABITRAM, GIGYF1, CEP83, YIF1A, CABP5, REV1, ZNF18, ARG2, RMND1,
EHBP1L1, TPR, RABAC1, POU6F1, ARHGAP9, SOX9, USP22, MFAP4, ZNF830, ISY1-RAB43, EDN3, TTC16, ZNF133, MMP23B, EPS8L2, TEX28, TKTL1, NLRP3, AMIGO3, CTRL, BLOC1S2, SMIM44, PHF19, FAM184B, MARCHF6,
LRRC15, TARBP1, SLC25A37, RAB33B, CDC50A, GUCA1ANB-GUCA1A, EPRS1, NUP50, PAPOLB, GPKOW, CCDC59, METTL25, CCDC74B, MAGI1, ADCK5, DCAF11, AASS, MCM3, MYOT, MORF4L1, GRIA3, C1QC, CDC50B, ZC3H3, DESI2,
MANSC4, TMEM9, EFCAB6, MCM6, ASH2L, USP2, DDX28, ZSWIM9, RIMOC1, FAM78A, KLKB1, PCBP2, CACNG7, EDA2R, ADGRG3, TMEM263, ELOVL5, ANO6, FKBP11, IFFO2, MPZL3, SRRM3, CNKSR3, TSC22D1, DAZ2,
DAZ4, CNN2, MTCL2, LRCH4, HSPA4L, ZNF266, TECPR2, CINP, CCAR1, R3HDM2, PEMT, CCDC160, SCG3, CTNND1, APOL6, DRAP1, CDC25B, COPZ2, ASCC1, MED14, DCAF12L2, MBD5, GAREM2, WNT2, ATP10A,
TTC4, TMEM170B, GGTLC1, FMC1-LUC7L2, LIMCH1, LYSMD4, CERS2, CFAP206, ALDH3B1, DUOX2, DUOXA2, APOBEC3H, ZNF804B, MUC17, DPP7, ADNP2, CPAP, GLB1L2, CEBPG, POU2F2, IPO13, MAN2B2, DHX35, ANKRD34B, C1QB,
GNG4, SPDYE2B, SPDYE1, SPDYE2, SLC25A33, ARRB1, TUBGCP6, JMJD4, RAB11FIP5, KRTAP5-11, ARL2BP, CEP43, PNMA3, CLEC18C, FTSJ1, CCDC50, DNAH9, BLCAP, FKBP15, NRROS, PIGX, TFRC, CSTL1, MFSD6L, TRPC4AP,
DDX18, OR6B3, TUBA3C, LIMS2, SLC17A9, HLA-DMA, MAD2L1, RPIA, EIF2AK3, NOL10, CHKA, LOC102724652, PSMD12, HIP1, DDX54, APOA4, SH2D3C, ASPSCR1, VPS11, RTL3, MEPCE, NSMF, DOCK6, DNAL1, PRR3,
ZPR1, ZNF622, SMTNL1, PDCD1, OTUD6B, CAMLG, TXNL1, WDR7, PRR14L, LUZP4, EXO5, XAB2, PET100, FGF17, ZNF267, TNFRSF4, IWS1, MARCHF8, SLC35B3, CLCF1, KRT27, GUCY2C, ARHGAP10, GNL1, GALR1,
ANKRD36B, SPPL2C, LORICRIN, AP3M2, TAF2, WDR37, HOXB1, GREM1, MAGEA9B, PTH1R, CLEC11A, ARHGAP22, LDAF1, KCNN4, CMPK1, LLPH, SLC8A3, MYO1B, YWHAH, CBLL2, BGN, RGPD1, ASB9, COG1, TAF8,
CCND3, UFL1, PRSS35, MCOLN3, NLN, ANKLE2, SIRT5, ADAR, MON1B, NEMF, ECRG4, MAGEA3, PRKAR1B, PKHD1L1, MTMR9, PDE9A, SLC75A1, FBXO30, ZGRF1, KIF4A, IKBKG, AKIRIN1, LMAN2L, RNF223, TELO2,
ASAP1, EIF4G2, EDEM3, PLCG1, ZNF485, WDR26, POGLUT3, PMVK, CEP89, DDX47, HSPA5, ITM2A, GCHFR, LNX1, MYL5, ASB1, OLFM1, AGBL1, NEU3, MAGEA12, CSAG1, DPEP1, P2RX6, CAPN3, ANAPC1,
ZBED6, ZC3H11A, LHX4, CCNT1, DRAXIN, RALGDS, ZNF213, MYO9B, HAUS8, BRIP1, TMEM216, AP5Z1, VAC14, S100A7, PPP1R1B, HCFC1, MUC21, NUDT1, MRM2, AFF4, CHRNA4, TRAM2, METTL4, NDC80, CDH6,
NUDT16, CCDC92B, LDHD, TMEM276-ZFTRAF1, NDUFB9, TATDN1, ZNF445, FRMD8, TRPV2, XKR6, TBC1D26, TATDN2, PGM1, CRTAC1, BBIP1, ANKFY1, PKN3, RUFY2, STOX2, EPHA6, SEPHS2, IL17C, D2HGDH, IL17D, TAGAP,
VPREB1, TARS1, DARS2, GSX2, TNFRSF18, UACA, SPOCK3, TSHZ3, NLRC5, ZNF275, ACD, FAM114A1, FBF1, DAG1, PLA2G12A, COPS3, SPINK2, CCR9, SLC6A12, PREB, TRADD, EPOP, TMEM41B, HPS6, SCUBE2,
CDKN2D, BLTP3B, KIAA1191, TYSND1, TMEM205, RAB3D, SLX1A, SLX1B, RNFT1-DT, TGFB3, ACP5, GGACT, OR1L3, KRTAP10-5, BCL2L15, TCIM, ACTRT3, SMIM32, PARP15, WDR1, RBM18, DUSP13A, ORAI1, FRAT2, LATS2,
CLEC4C, RAB25, FBXL15, MINDY2, OR7A17, VGLL3, ERO1B, AGRN, PDRG1, OR6C74, GMIP, GOLGA8R, GOLGA8O, DPF2, ANKRD33, CRYL1, CMC4, PHF1, PIH1D2, NKAPD1, YBX2, CD2BP2, TSR3, GNPTG, B9D2,
HSDL1, DNAAF1, SPRR3, UCKL1, NES, ELOF1, CCNL2, DMRT1, SLC12A3, JPH1, IGDCC4, GRAP, KATNAL2, EIF4E, HSPE1-MOB4, NEUROG3, SDHAF1, EVI5L, NR1D2, PXDC1, MGAM2, RMDN3, ALKBH5, POLD2, HMGN3,
MYL7, SPATS2, HNRNPCL4, MRPS34, FAM53B, ZNF81, PAX7, PRPF4, CDC26, USP17L2, WDFY4, GLT8D1, CYB5D2, TSPYL5, SELENBP1, CEP131, ZNF696, TSTD1, RPL29, ADORA3, SYT8, KIF27, ZCCHC14, NUMA1, LRTOMT,
LRRC51, NFATC1, TUSC3, NUB1, CBR1, MESP1, NIPAL4, TSLIG3C, EAPP, TNRC18, ARSA, OGFRL1, TSPYL1, DCTN5, PALB2, ZNF320, FOXO3B, NT5DC4, PNPO, COMP, SHC2, CIMIP2B, HDX, BATF3, PSMB11,
YIPF7, BPTF, CLSTN1, RAB19, WDR83OS, WNT3, WNT9B, WASF1, PTPRN2, DIABLO, FAM153A, METRNL, GPR155, ESRRB, RPRD1A, ALG1, PPP2R2A, GLYR1, DCDC2C, KCNK17, ORC4, BOD1L2, PACRGL, SLC4A3, MICALL2,
MUS81, RPAP1, HNRNPUL2, GNB1L, TIPRL, NELL1, ELAC1, HOXA10, HOXA10-HOXA9, CARNS1, SLC38A3, HMGN1, MKX, SLC30A9, DOCK11, PPP6C, GAK, FSCN1, GPR17, NAGK, DYNLT3, TSPAN18, SNURF, STX1B, DXO,
RRM2B, OXA1L, MPP2, AQP5, NSUN5, ATP5ME, BCLAF3, DNAJA4, PKMYT1, KPTN, MORN5, NDUFA8, PPP2CA, AURKC, PHF3, N4BP1, RAET1E, EGLN1, CLEC17A, ITGA7, CDK19, ZNF212, TMEM253, CCDC15, ATG9B,
ZBTB34, MRPS24, PSMD11, TANK, CERS4, CNIH2, RNF187, MAEA, DPEP3, GSTA1, CDCA7L, IFT80, H1-1, BRCA2, RAB21, SPEF1, STRN, PLPP6, BRF2, DPYS, CENPS-CORT, PDZD8, PYCR2, CSF3, ETV3,
UNC13A, TRRAP, CERS6, ILF3, ZNF799, ZNF443, KRTAP10-11, ASXL3, BCAR1, ARK2N, GCNT4, ZNF574, HMBS, CLPP, KRTAP10-7, CUL4A, CDK7, TBC1D25, ZBTB25, GMDS, SMYD2, THAP7, ST3GAL2, CENPV, PTTG1IP,
ZCCHC4, FUT4, PIWIL4, TOP2A, NDUFS2, SDR16C5, SLC39A11, EMSY, CEACAM5, COX5A, EHMT1, PER1, KHSRP, MON2, FAM193B, C1QTNF8, SEMA4B, KDM1B, TPMT, DIP2C, UTY, RNF4, SLC22A7, RTKN, GJD2,
MKNK2, RNF130, PRPF6, ANKRD28, ARLN, RNF125, PTPRJ, WDR46, KLHDC4, ODAD3, VSIG2, TAF1C, PPP1R12A, NEDD1, CD302, PPP4R1, KRTAP2-2, DUXB, BTNL2, LETM1, SPATA45, TGM3, RC3H1, LONRF2, DRC3,
RIT2, SIAH2, COX10, LRCOL1, POLD4, GFPT1, USP33, ITIH1, VEZF1, TOMM20L, ARID1A, SMCO2, SELENOP, DKK4, RPL15, SMIM29, RELB, BARHL1, TXNIP, TSR2, POLN, HAUS3, COPS7B, EEF1AKMT2, CWC27,
RPRML, KDM6B, ZNF714, TM9SF2, MIA, SPIRE2, GOLGA8H, GALNT9, GOLGA8T, GOLGA8Q, ZNF511, ZNF511-PRAP1, RUSF1, PDLIM4, ZER1, TSC22D2, SCAMP5, EIF2S2, GXYLT1, MYBBP1A, VAT1L, SYT10, PLPP5, SCYGR3, CMIP,
SPATA2L, FOXP2, GPX1, SDF4, HNRNPD, PIM3, ERLEC1, TMEM223, CSTB, CCDC197, MYH11, FARSA, RIOX2, ISCA2, PKNOX2, GOLGA6D, GOLGA6C, GOLGA6B, CRISPLD2, GNG7, ENO1, ANKRD65, ATL2, STIMATE-MUSTN1, CEP295NL,
VPS33B, PYGB, THAP8, SIM2, WDR62, PTCHD3, FAM168B, KAT6A, PPFIA3, UBL3, KLHL11, CYTH1, LTV1, MAN1C1, KCNA2, RFC4, LRRC8A, RELA, CLSTN2, SLC4A7, TTC9B, PRDM1, LIN54, MED16, MYCBP2,
PHF20L1, RPL7, MKS1, KIFC1, ADRA2C, ST14, CPNE1, TRAPPC14, WDR45B, PDZD7, TOR1B, MIDN, RTN4R, CHST14, LDLR, PHRF1, ZDHHC21, DCBLD2, SETX, MCRIP2, MIMS1, RNMT, SLC41A1, ATP4A, PDE8A,
POLDIP3, KRT80, TENT5B, TMEM120B, NANP, RCBTB1, GOLGA6L9, SYTL4, CCDC87, CCS, BOLA3, EVL, OPN1MW3, GOLGA6L4, NTSR2, HECW2, LRTM1, MED27, MAOB, WARS1, WNT6, POLR2L, CALY, OBP2B, SIRPB1,
KRTAP12-2, ATP5F1D, GALR3, HERPUD1, INSL4, UBIAD1, SFTPB, CDCA3, UCN, DACT2, UNC13D, GMEB1, SEC63, USP5, PDCD2L, ALDH3B2, LAMA1, PDCD6IP, ZNF44, PEG10, SGCE, SUFU, SLC6A20, GHDC, NLRX1,
STK24, EAF1, CT45A8, TMEM203, NDOR1, MCUR1, ZFYVE26, ADGRE3, AP4M1, PCK1, GATA1, CDK5RAP3, SPDYE6, QRFP, PFAS, GOLGA8J, DCBLD1, RPL28, B4GALT4, TRIM46, TSPAN13, PTPN23, RBMXL3, MAPK6, TXNDC5,
GOLGB1, DHDDS, PMPCB, SMC4, KDELR3, KCNK6, RTN4, SCOC, SHOX, SNCAIP, EBNA1BP2, H2BW2, VPS72, DDX49, IDH3G, ARMCX6, FAM181B, SH2B2, STAC2, SPOP, STARD3NL, ATP11A, WNT11, FBXO44, GLS2,
USO1, CLASP2, DRD5, NHS, FIBCD1, OR2B11, CD247, PRRT2, SPDL1, ARHGAP32, SDE2, APOC3, TSPAN4, UBE2T, FTL, ITM2B, TBCK, UBE2L3, IL12RB2, TMEM130, APOL2, MED31, CDCP2, TOX4, TROAP,
CMTR1, RHBDF2, EPCAM, CYP2C18, RP9, BBS9, LRRC37A3, PARL, TM9SF1, MED28, YTHDF3, CCDC149, CEACAM19, DMRTA2, NAB2, GLCE, RTN1, PRMT2, PGAP1, VCP, ALG14, GMPS, HACE1, AGTRAP, PITPNB,
RAVER1, HDAC6, IRGQ, RALYL, SNW1, PARP8, NUP205, MOB2, SRP68, CDT1, HSFX2, LHFPL1, ARSK, SKIC3, S100P, FOXD1, POLA1, ANKRA2, DOK4, MT2A, TACSTD2, TFDP1, NOL12, IL17RE, OAZ1,
JSRP1, HTR1E, JMY, DMGDH, USP42, RAB39A, PPP2R2C, CHP2, GPSM1, TBC1D15, TMOD3, SLC25A12, METAP1D, MGRN1, PARM1, ZNF764, AP3B1, CYP11B1, NFU1, PSMD3, OPLAH, SPDYE13, XRCC4, TMEM167A, CLTC,
MEF2A, ZNF687, LYZL6, FTHL17, MSRB3, LPCAT1, GOLGA6A, APLN, SIMC1, AKR7A3, AKR7L, PI16, TDRP, GOLGA8G, TPSG1, RIMKLA, SLITRK6, ZNF48, SERPINA1, LRRC59, XPO5, SPDYE3, LEO1, ZBTB41, ARHGAP12,
DNAH17, KCNK12, KCNMB3, VPS53, RNF17, RHCG, TNNI2, ACAP1, MAP3K9, PIGH, UCHL5, PDE4A, NTN4, CFAP92, OR5M9, SLC22A17, CASP4, RMI1, UBE4B, ZNF860, PYCR3, ZDHHC6, SCRT1, XRRA1, SPCS2,
CT47B1, GRIN2B, MYO1A, ZNF34, TRPV6, UCMA, ZNF691, PRC1, CNNM2
